GO term: negative regulation of complement-dependent cytotoxicity
Species: Gallus gallus
Database: Gene Ontology annotations
Description: Any process that stops, prevents or reduces the frequency, rate or extent of complement-dependent cytotoxicity.
Identifier: GO:1903660
Synonyms: down regulation of complement-dependent cytotoxicity; down-regulation of complement-dependent cytotoxicity; downregulation of complement-dependent cytotoxicity
Parent terms: is a negative regulation of cell killing; is a regulation of complement-dependent cytotoxicity
Regulates: negatively regulates complement-dependent cytotoxicity
Aspect: biological process
Evidence codes: IEA electronic annotation

Genes annotated directly (2):
- CD59 (CD59 molecule): involved in, IEA
- CLU (clusterin): involved in, IEA
